Organism: Homo sapiens
Source: ChEA3 tissue library, hematopoietic
Content: genes co-expressed with the factor in samples of this tissue

Co-expressed genes (300):
RP11-158M2.6, KRT8P22, CNTNAP3P1, RIIAD1, TRRAP, RP11-598D12.4, RP13-213K19.1, RPS26P55, OR7E1P, NXT2, RPL12P40, TRIM14, RP3-401D24.1, PRDX3P2, DTX4, HMGB1P16, AC092641.2, PAICSP5, RPL21P13, TIMM29, ANXA2P1, RP11-182N22.7, HMCES, HADHAP1, CD163L1,
C6orf62, GPS2P1, CD300LB, SLC6A10P, TJP3, RP11-229A12.2, SCFD1, ARL11, RP3-407E4.4, MTF1, C8orf58, DOCK11P1, ANXA2P2, RP11-578O24.2, CHMP3, RITA1, GOLPH3, AC138645.2, RP11-941H19.1, RP1-319M7.2, RBBP4P1, CWF19L1, IGSF6, DPYSL2, RP11-497K15.1,
BICRAL, CEP85, RP11-438L7.3, SHE, POP5, TSFM, RP1-241P17.4, NPM1P32, ORMDL1, BLNK, RP11-266I3.9, PTMAP1, NIPA2P5, ZSCAN16, RP11-380G5.3, RP11-728D14.6, RPL21P42, PDS5B, HEXD, MAPK1, RANP6, AC078899.1, RPL7AP69, RP11-745O10.4, MRPL42P6,
FRAT1, RP11-166O4.4, C22orf23, MRPS6, PRKAA2, BRI3BP, MBD1, SETDB2, AGBL1, USP16, RP11-234B24.6, VIRMA, MS4A2, RPS27P25, DNAJC16, NDUFA2, CASK, RPL9P33, GAPDHP47, AC079922.2, HSPE1P11, RELT, CACYBPP2, RAP2A, CASP8AP2,
PACC1, CLEC12A, KPNA4, MTBP, ZFAND2A, RPL35AP4, HSP90AA6P, HNRNPCP1, HMGB1P4, LL0XNC01-16G2.1, EXOSC6, RP11-819M15.2, OR5M1, CDK2AP1, SERTAD3, FLT3, LCN9, OR6L1P, RPS2P35, VEGFB, RAB11FIP1, LRRC37A3, HNRNPFP1, CCDC50, MTND4P28,
CTRL, LILRB4, GINS2, RP11-832N8.1, PACSIN1, CLNK, KNOP1P5, RP11-332G1.1, RPH3AL, FBXW4P1, ADO, SIGLEC14, IRF8, RP11-23J18.1, ANXA2P3, HS3ST2, RP11-288E14.2, CCDC25, PTP4A2, GIT2, RSRC2, GPS2, EDEM3, RPL12P4, PMM1,
H3P16, PHF3, SESTD1, SURF1, ADAM19, RP11-551L14.7, OXR1, ALDH7A1, RP13-383K5.4, RP11-165H4.2, ZFP82, ZNF101P2, RPL7P8, NNT, USP7, ARL3, NAT16, EBNA1BP2, PARP4P2, CLEC1A, SLC23A1, RP3-393E18.1, UBE2D3P2, HSPE1P7, COX20P1,
CTD-2262B20.1, RP11-318C24.1, CTD-2528L19.3, RNF212B, ZNF579, C2CD4A, PFKFB2, RP11-112J1.3, FUBP3, CCT6A3P, MEGF6, IWS1, POLD2P1, EP300, ASIP, RPS10P5, CHD1, USP15, SMIM12, AC017083.2, ZNF514, TUBAP2, KCNMB3, RPL7AP38, HMGB1P35,
RP11-500M8.7, VEGFD, UGCG, CWC27, PHF19, GLUD1P2, RP11-378J18.6, SFT2D2, CTD-2593A12.3, UBE2W, PRSS53, PPP2R2A, TAGLN2P1, STK39, EIF2B1, XRCC6P2, MOB1B, NSUN5P2, RAB27A, AC008810.1, AL135745.1, SERINC1, TCF4, SULF2, PRKCD,
RPL23AP1, SARNP, PEAK3, RP11-421N8.1, RP11-118F2.2, GALNT3, ST3GAL5, PPP4C, GNMT, RP11-534L20.4, RXYLT1, RPL23AP31, OR7E106P, SP1, ZNF511, GATB, MGST2, SAMHD1, ANAPC16, RP11-643G16.4, SETD2, CCT5P2, CLEC4A, DENND6B, C8orf88,
SAMD8, CYBB, GPR65, BLOC1S1, LIN7B, CENPQ, SLC35F2, RP11-1035H13.3, EMB, SVIP, HNRNPA1P25, WDSUB1, TASOR2, EEPD1, FRS3, AC016142.1, AC104981.1, AL133335.1, NDUFB1P1, DHRS9, SULT1E1, PTMAP5, CFAP144P1, MPPE1, ZP2,
ZNF513, HLA-DRA, RPS7P11, USP29, RPL5P31, ZDHHC17, HADHA, GCOM1, L3MBTL2, ELP1, AC123900.2, RP11-336N8.3, HEATR5B, MINDY2, CRYBB1, RP11-319C21.1, CDC42P4, NANOGP1, C1orf174, BZW1P2, ADH5P3, RP11-114N19.5, EIF1P5, RP11-697H10.1, SLK

Transcription factor: FOXN2 (forkhead box N2)
